Gene list: negative regulation of male mating behavior (GO:1902436)
Species: Caenorhabditis elegans
Database: WormEnrichr library Coexpression Predicted GO Biological Process 2018
Set type: genes predicted for the term from their co-expression with genes already linked to it

Genes (200):
dkf-2, unc-58, trp-1, lgc-57, unc-10, capa-1, ceh-23, acr-12, sta-1, mec-9, flp-12, ncx-4, cmk-1, ida-1, snt-7, acr-2, rbf-1, cal-4, tyra-3, ser-4, flp-17, klu-1, trk-1, unc-104, F43C9.2,
unc-47, egl-3, egl-23, snet-1, unc-17, aex-3, ser-2, ccb-1, egl-36, lgc-50, egl-21, dgk-1, acr-19, npr-1, twk-7, gbb-1, unc-9, K09E9.4, tbc-8, K11H12.9, deg-3, dop-5, flp-21, tag-180, egl-2,
nlp-12, mec-18, olrn-1, avr-14, nca-2, gpcp-1, lgc-30, irk-1, lgc-46, glr-3, mgl-2, gpa-2, ceh-24, madd-4, tom-1, qui-1, daf-38, flp-16, mec-17, cab-1, dyn-1, glc-3, sol-1, cpna-4, clip-1,
lgc-35, kin-1, mgl-3, scd-2, lgc-39, snn-1, kin-2, trp-2, cha-1, mec-1, nlp-7, plc-1, kcc-2, snt-4, kvs-1, ckr-2, pde-3, cho-1, flp-11, cat-1, ckk-1, rab-3, cdka-1, rga-6, ptl-1,
M03C11.1, odr-3, rimb-1, flp-13, unc-13, npr-16, npr-27, glr-5, unc-41, pdfr-1, twk-29, unc-80, amt-3, snt-1, flp-9, F54C9.7, lgc-37, unc-18, unc-77, sbt-1, saeg-1, gpa-7, ubc-17, npr-18, daf-5,
flp-8, flp-1, sng-1, aat-5, pde-4, flp-18, egl-47, hif-1, lgc-56, twk-17, cpna-5, gar-2, unc-103, klu-2, tbc-16, pde-1, tpa-1, ubc-21, daf-37, lgc-38, unc-7, ins-17, gar-1, kcnl-2, dop-3,
gbb-2, F10E7.9, marc-5, aex-2, npr-28, nlp-1, lgc-58, ser-7, flp-20, npr-3, camt-1, dop-2, snt-3, cka-2, unc-43, dop-1, lite-1, flp-7, unc-64, gpa-14, twk-43, rab-37, eat-4, syd-1, lron-14,
unc-25, odr-10, tax-6, abts-3, mod-1, aex-6, acy-2, unc-2, lgc-41, F21D12.3, gpa-3, cwp-5, flp-3, gcy-15, twnk-1, slo-2, flp-22, mec-4, gnrr-4, mec-7, unc-79, nlp-14, jnk-1, nhr-6, unc-14
